Organism: Macaca mulatta
Source: Gene Ontology annotations
Aspect: biological process
Evidence codes: IBA biological aspect of ancestor; IEA electronic annotation; ISS sequence or structural similarity

Genes annotated directly (2):
- LEP (leptin): involved in, IEA; ISS
- PID1 (phosphotyrosine interaction domain containing 1): involved in, IEA; IBA

Genes annotated directly: involved in, IEA (5):
APPL2 CERS1 ENPP1 GRB10 PEA15

GO term: negative regulation of D-glucose import across plasma membrane
Any process that stops, prevents, or reduces the frequency, rate or extent of the import of the hexose monosaccharide glucose into a cell.
Identifier: GO:0046325
Synonyms: down regulation of glucose import; down-regulation of glucose import; downregulation of glucose import; negative regulation of glucose import; negative regulation of glucose uptake
Parent terms: is a negative regulation of D-glucose transmembrane transport; is a regulation of D-glucose import across plasma membrane
Regulates: negatively regulates D-glucose import across plasma membrane
